# methylenetetrahydrofolate reductase (NADH) activity

Organism: Schizosaccharomyces pombe
Source: Gene Ontology annotations
Aspect: molecular function
Evidence codes: IEA electronic annotation

Catalysis of the reaction: (6S)-5-methyl-5,6,7,8-tetrahydrofolate + NAD+ = (6R)-5,10-methylene-5,6,7,8-tetrahydrofolate + NADH + H+.

Genes annotated directly (1):
- met9 (methylenetetrahydrofolate reductase Met9): enables, IEA

Identifier: GO:0106312
Parent terms: is a methylenetetrahydrofolate reductase [NAD(P)H] activity
